# rRNA (pseudouridine) methyltransferase activity

Organism: Schizosaccharomyces pombe
Source: Gene Ontology annotations
Aspect: molecular function
Evidence codes: IBA biological aspect of ancestor; IEA electronic annotation; ISS sequence or structural similarity

Catalysis of the transfer of a methyl group from S-adenosyl-L-methionine to a pseudouridine residue in an rRNA molecule.

Genes annotated directly (1):
- mra1 (18S rRNA pseudouridine methyltransferase Mra1): enables, IEA; ISS; IBA

Identifier: GO:0070037
Parent terms: is a rRNA methyltransferase activity
